# DDB1

Organism: Homo sapiens
Source: miEAA, miRTarBase mature

microRNAs (48):
hsa-miR-548bb-5p, hsa-miR-5197-3p, hsa-miR-559, hsa-miR-7162-5p, hsa-miR-548ab, hsa-miR-6876-5p, hsa-miR-3200-3p, hsa-miR-362-3p, hsa-miR-548n, hsa-miR-548ak, hsa-miR-3941, hsa-miR-548h-5p, hsa-miR-548a-5p, hsa-miR-941, hsa-miR-548ay-5p, hsa-miR-548as-5p, hsa-miR-516b-3p, hsa-miR-548i, hsa-miR-603, hsa-miR-329-3p, hsa-miR-548j-5p, hsa-miR-193b-3p, hsa-miR-548aq-5p, hsa-miR-6847-5p, hsa-miR-548ap-5p,
hsa-miR-548b-5p, hsa-miR-493-3p, hsa-miR-30c-5p, hsa-miR-186-5p, hsa-miR-4257, hsa-miR-548ar-5p, hsa-miR-548y, hsa-miR-548am-5p, hsa-miR-1304-3p, hsa-miR-4476, hsa-miR-4789-3p, hsa-miR-548o-5p, hsa-miR-548au-5p, hsa-miR-548ae-5p, hsa-miR-548ad-5p, hsa-miR-548w, hsa-miR-26a-5p, hsa-miR-516a-3p, hsa-miR-548d-5p, hsa-miR-149-5p, hsa-miR-548c-5p, hsa-miR-8485, hsa-miR-4330
